# Thyroid cancer Hurthle cell

Organism: Homo sapiens
Source: Enrichr library Rare Diseases GeneRIF Gene Lists
Set type: genes associated with a disease
Resource: https://www.ncbi.nlm.nih.gov/gene/about-generif

Genes (52):
CAV1, BRCA1, IGF2BP3, KRT19, CCNA2, MIR328, PRKN, SLC5A8, NNMT, MIR21, AQP4, PVALB, MIR197, RTN4IP1, PPARG, MALAT1, NCAM1, HMGA2, TPO, GSTT1, MIR885, EGFR, GSTM1, CCNB1, RET,
TERT, CDKN2A, KRAS, MDM2, PRDX1, MIR222, HRAS, LCN2, MEN1, NRAS, PAX8, ADIPOQ, TACSTD2, MKI67, TG, TSHR, HNF1B, ASMT, NDUFA13, SLC26A4, PTEN, BRAF, XRCC3, LGALS3, MET,
TP53, FASN
